ZFP91-CNTF (Homo sapiens): relations recorded in curated interaction databases

ZFP91-CNTF interacts with ELAVL1 (BioGRID) [PMID 19322201]; FBXW7 (BioGRID) [PMID 33658012]; PARP1 (BioGRID) [PMID 35013556]; TRIM67 (BioGRID) [PMID 36215168]; ZRANB1 (BioGRID) [PMID 35944360].